Gene list: PMC10350897-j biol-2022-0528-S1.pdf-148-SGK2 SGK2
Species: Homo sapiens
Database: Enrichr library Rummagene kinases
Study: PMC10350897
Set type: gene sets mined from supplementary tables of open-access papers
Resource: https://rummagene.com/

Genes (57):
- SH3GL2 (SH3 domain containing GRB2 like 2, endophilin A1)
- SH3BP1 (SH3 domain binding protein 1)
- SHE (Src homology 2 domain containing E)
- SHISA3 (shisa family member 3)
- SHKBP1 (SH3KBP1 binding protein 1)
- SHMT2 (serine hydroxymethyltransferase 2)
- SHISA4 (shisa family member 4)
- SGSM2 (small G protein signaling modulator 2)
- SHD (Src homology 2 domain containing transforming protein D)
- SH2B2 (SH2B adaptor protein 2)
- MNMIP1 (manchette microtubule inner protein 1)
- SHOX2 (SHOX homeobox 2)
- SHMT1 (serine hydroxymethyltransferase 1)
- SH3D19 (SH3 domain containing 19)
- SH3PXD2A (SH3 and PX domains 2A)
- SGTA (small glutamine rich tetratricopeptide repeat co-chaperone alpha)
- SH3RF2 (SH3 domain containing ring finger 2)
- SHF (Src homology 2 domain containing F)
- SHH (sonic hedgehog signaling molecule)
- SH3GLB2 (SH3 domain containing GRB2 like, endophilin B2)
- SH3GLB1 (SH3 domain containing GRB2 like, endophilin B1)
- SH3BGR (SH3 domain binding glutamate rich protein)
- SGPP2 (sphingosine-1-phosphate phosphatase 2)
- SGTB (small glutamine rich tetratricopeptide repeat co-chaperone beta)
- SGPL1 (sphingosine-1-phosphate lyase 1)
- SH3BP4 (SH3 domain binding protein 4)
- SH3BP5 (SH3 domain binding protein 5)
- SGSM1 (small G protein signaling modulator 1)
- SHANK3 (SH3 and multiple ankyrin repeat domains 3)
- SGMS2 (sphingomyelin synthase 2)
- SHPK (sedoheptulokinase)
- SH2D1A (SH2 domain containing 1A)
- SH3BGRL3 (SH3 domain binding glutamate rich protein like 3)
- SHB (SH2 domain containing adaptor protein B)
- SHISA5 (shisa family member 5)
- SHC1 (SHC adaptor protein 1)
- SHCBP1 (SHC binding and spindle associated 1)
- SH3BP2 (SH3 domain binding protein 2)
- SH2B1 (SH2B adaptor protein 1)
- SGSM3 (small G protein signaling modulator 3)
- SHISA2 (shisa family member 2)
- SH3BP5L (SH3 binding domain protein 5 like)
- SH3PXD2B (SH3 and PX domains 2B)
- SH3TC1 (SH3 domain and tetratricopeptide repeats 1)
- SH3GL1 (SH3 domain containing GRB2 like 1, endophilin A2)
- SH2D3C (SH2 domain containing 3C)
- SH3BGRL2 (SH3 domain binding glutamate rich protein like 2)
- SH3RF1 (SH3 domain containing ring finger 1)
- SH3YL1 (SH3 and SYLF domain containing 1)
- SHARPIN (SHANK associated RH domain interactor)
- SHANK2 (SH3 and multiple ankyrin repeat domains 2)
- SH2D4A (SH2 domain containing 4A)
- SH3KBP1 (SH3 domain containing kinase binding protein 1)
- SGSH (N-sulfoglucosamine sulfohydrolase)
- SHOC2 (SHOC2 leucine rich repeat scaffold protein)
- SH2D2A (SH2 domain containing 2A)
- SHBG (sex hormone binding globulin)
